adult uniglomerular projection neuron VP5+SEZ adPN
Drosophila melanogaster, Alliance of Genome Resources curated wild-type expression

Uniglomerular adult antennal lobe projection neuron of the adPN lineage with its dendrites predominantly in glomerulus VP5, as well as the subesophageal zone, and some innervation of other antennal glomeruli (Yu et al., 2010; Marin et al., 2020; Bates et al., 2020). It is born from the 12th embryonic division of the neuroblast ALad1, after the division that produces DC1 adPN (Yu et al., 2010). There is one of these cells per hemisphere, it follows the medial antennal lobe tract and it is cholinergic (Marin et al., 2020). Its main downstream target type is a set of around 11 gamma main Kenyon cells, that extend non-claw-like dendrites outside of the main calyx, while also having dendritic claws inside the main calyx (Li et al., 2020). It connects to these at three locations just anterior to the main calyx (Li et al., 2020).

Identifier: FBbt:00100374
Synonyms: ALPN2; multiglomerular antennal lobe projection neuron emb adPN; poly[emb] adPN; VP5+SEZ adPN; VP5+Z adPN; VP5+Z_adPN
Parent terms: is a hygrosensory projection neuron; is a adult uniglomerular antennal lobe projection neuron adPN

Genes expressed here (1):
- acj6 (abnormal chemosensory jump 6): (adult stage, in situ reporter) PMID:20808769
